# Regulatory T(Treg) cell, Undefined, Basal cell carcinoma

Organism: Homo sapiens
Source: CellMarker 2.0
Tissue: Undefined
Condition: Basal cell carcinoma

Marker genes (2):
- CD4 (CD4 molecule): experiment (PMID 31359002, 33868792)
- FOXP3 (forkhead box P3): experiment (PMID 31359002, 33868792)

Cell Ontology: CL:0000815
Papers: Clonal replacement of tumor-specific T cells following PD-1 blockade. Nature medicine 2019 (PMID 31359002) | Investigating Mechanisms of Response or Resistance to Immune Checkpoint Inhibitors by Analyzing Cell-Cell Communications in Tumors Before and After Programmed Cell Death-1 (PD-1) Targeted Therapy: An Integrative Analysis Using Single-cell RNA and Bulk-RNA Sequencing Data. Oncoimmunology 2021 (PMID 33868792)
